# PMC5802064-13148 2018 447 MOESM12 ESM.xls-DDR-Genes-EGID DDR1

Organism: Homo sapiens
Source: Enrichr library Rummagene kinases
Set type: gene sets mined from supplementary tables of open-access papers
Resource: https://rummagene.com/

Genes (176):
ALKBH2, ALKBH3, APEX1, APLF, APTX, ATM, ATR, ATRIP, BLM, BRCA1, BRCA2, BRIP1, CAVIN3, CCNH, CDK7, CHAF1A, CHEK1, CHEK2, CLK2, DCLRE1A, DCLRE1B, DCLRE1C, DDB1, DDB2, DMC1,
DNTT, DUT, EME1, EME2, ENDOV, ERCC1, ERCC2, ERCC3, ERCC4, ERCC5, ERCC6, ERCC8, EXO1, FAAP20, FAN1, FANCA, FANCC, FANCD2, FANCE, FANCF, FANCG, FANCI, FANCL, FANCM, FEN1,
GEN1, GTF2H1, GTF2H3, GTF2H4, GTF2H5, H2AX, HELQ, HLTF, HUS1, LIG1, LIG3, LIG4, MAD2L2, MBD4, MDC1, MGMT, MLH1, MLH3, MMS19, MNAT1, MPG, MRE11, MSH2, MSH3, MSH4,
MSH5, MSH6, MUS81, MUTYH, NBN, NEIL1, NEIL2, NEIL3, NHEJ1, NTHL1, NUDT1, OGG1, PALB2, PARG, PARP1, PARP2, PARP3, PCNA, PER1, PMS1, PMS2, PNKP, POLB, POLD1, POLD2,
POLD3, POLD4, POLE, POLG, POLH, POLI, POLK, POLL, POLM, POLN, POLQ, PRKDC, PRPF19, RAD1, RAD17, RAD18, RAD23A, RAD23B, RAD50, RAD51, RAD51B, RAD51C, RAD51D, RAD52, RAD54B,
RAD54L, RAD9A, RBBP8, RECQL, RECQL4, RECQL5, REV1, REV3L, RIF1, RNF168, RNF4, RNF8, RPA1, RPA2, RPA3, RRM2B, SEM1, SETMAR, SHPRH, SLX1A, SLX1B, SLX4, SMUG1, SPO11, SSBP1,
TDG, TDP1, TDP2, TOP2A, TOP2B, TOP3A, TOP3B, TOPBP1, TP53, TP53BP1, TREX1, UBE2B, UBE2N, UBE2NL, UBE2V2, UNG, WRN, XAB2, XPA, XPC, XRCC1, XRCC2, XRCC3, XRCC4, XRCC5,
XRCC6

Study: PMC5802064
